Organism: Saccharomyces cerevisiae S288C
Source: Gene Ontology annotations
Aspect: molecular function
Evidence codes: IPI physical interaction

Genes annotated directly (3):
- ASC1 (40S ribosomal protein RACK1 ASC1): enables, IPI with GPA2 (has input GPA2) PMID:17591772; IPI with GPA2 PMID:17591772
- SCP160 (Scp160p): enables, IPI with GPA1 (has input GPA1) PMID:14536090
- STE4 (G protein subunit beta): enables, IPI with GPA1 (has input GPA1) PMID:8417317

GO term: G-protein alpha-subunit binding
Binding to a G-protein alpha subunit. The alpha subunit binds a guanine nucleotide.
Identifier: GO:0001965
Synonyms: G-alpha protein subunit binding
Parent terms: is a protein binding
